# EHF

Organism: Homo sapiens
Source: miEAA, TransmiR Transcription factors precursor

microRNAs (10):
hsa-mir-4453, hsa-mir-3648-2, hsa-mir-4485, hsa-mir-6859-3, hsa-let-7b, hsa-mir-12136, hsa-mir-424, hsa-mir-10396a, hsa-mir-1302-10, hsa-mir-3140
